Gene set: PMC4201519 F2
Species: Homo sapiens
Database: Enrichr library PFOCR Pathways 2023
Study: PMC4201519
Set type: genes read from a pathway figure of a published paper
Resource: https://pfocr.wikipathways.org/

Genes (24):
BUB3, CDC20, RAD21, PCNA, CSTA1, SKP2, CSTA2, CDC25A, MDM2, E2F1, CDC6, MCM4, CDK6, CDK1, CSTDC4, CDK2, GSK3B, CDC7, SMAD4, DBF4, CSTA, E2F4, CDK4, CDK7
